Organism: Homo sapiens
Source: Alliance of Genome Resources disease annotations
Evidence codes: IAGP association of genotype and phenotype

Associated genes (1):
- TMEM231 (transmembrane protein 231): implicated, IAGP

Disease: Joubert syndrome 20
A Joubert syndrome that has material basis in compound heterozygous mutation in the TMEM231 gene on chromosome 16q23.
Identifier: DOID:0110989
Synonyms: JBTS20
Parent terms: is a Joubert syndrome
